Organism: Homo sapiens
Source: Enrichr library Rummagene transcription factors
Set type: gene sets mined from supplementary tables of open-access papers
Resource: https://rummagene.com/

Genes (60):
ACTL6A ADAM12 ADAMDEC1 ADGRB2 ALDH18A1 BEND3 BMP8A BMP8B BUB1B-PAK6 BZW2 CABYR CCDC150 CHRNA5 CKMT1A CKMT1B COL7A1 CSE1L CXCL14 DONSON DUSP14 E2F8 FIGNL1 FSCN1 GRHL3 H2AC4
H2AC8 HOXD11 IGF2BP3 IGSF9 IL4I1 KIF20B LIN9 LRRC15 MAPK8IP2 MCM10 MPHOSPH9 MSH2 NLN OCIAD2 PAK6 PMAIP1 POLR2H PRR11 PRSS27 RBBP8 RFC3 RUMY1 RUMY2 RUMY3 RUMY4
RUVBL1 SACK1A SACK1C SULF1 TMPRSS4 TP73 TUBB3 TYMS UMPS ZNF786

Set: PMC4498179-srep11671-s1.pdf-234-POU6F2 POU6F2
Study: PMC4498179
